# Testicular_Almstrup05_100genes

Organism: Homo sapiens
Source: GeneSigDB
Tissue: Testicular
Study organism: Human
Platform: Custom cDNA Array
Source paper: PMID 15856041, Figure11

Figure 1. Hierarchical and K-means clustering of genes expressed specifically in testicular SEM or N-SEM. Results from the microarray analysis were filtered to show genes whose expression would discriminate between the two overt tumour types. This list was then subjected to hierarchical and K-means clustering (K was set to 4 according to the number of groups filtered for) using Euclidian distance measures. The clustering was carried out using the Genesis software (Sturn et al  2002). Results on the CIS samples are from Almstrup et al (2004).

Genes (66):
- AK4 (adenylate kinase 4)
- ALPL (alkaline phosphatase, biomineralization associated)
- CCDC60 (coiled-coil domain containing 60)
- CDH1 (cadherin 1)
- CHST2 (carbohydrate sulfotransferase 2)
- COL22A1 (collagen type XXII alpha 1 chain)
- DPPA4 (developmental pluripotency associated 4)
- DPPA5 (developmental pluripotency associated 5)
- DSP (desmoplakin)
- E2F1 (E2F transcription factor 1)
- EFEMP1 (EGF-like fibulin extracellular matrix protein 1)
- ELOVL6 (ELOVL fatty acid elongase 6)
- ERCC6L (ERCC excision repair 6 like DNA helicase)
- ETV4 (ETS variant transcription factor 4)
- ETV5 (ETS variant transcription factor 5)
- FGD1 (FYVE, RhoGEF and PH domain containing 1)
- GLDC (glycine decarboxylase)
- GPRC5C (G protein-coupled receptor class C group 5 member C)
- H1-2 (H1.2 linker histone, cluster member)
- HRK (harakiri, BCL2 interacting protein)
- KHDC3L (KH domain containing 3 like, subcortical maternal complex member)
- KIT (KIT proto-oncogene, receptor tyrosine kinase)
- KLRG2 (killer cell lectin like receptor G2)
- L1TD1 (LINE1 type transposase domain containing 1)
- LIN28A (lin-28 RNA binding posttranscriptional regulator A)
- LRP4 (LDL receptor related protein 4)
- MEX3A (mex-3 RNA binding family member A)
- MNX1 (motor neuron and pancreas homeobox 1)
- MPHOSPH6 (M-phase phosphoprotein 6)
- MYBL2 (MYB proto-oncogene like 2)
- MYCL (MYCL proto-oncogene, bHLH transcription factor)
- MYCN (MYCN proto-oncogene, bHLH transcription factor)
- NANOG (Nanog homeobox)
- NANOS3 (nanos C2HC-type zinc finger 3)
- NFE2L3 (NFE2 like bZIP transcription factor 3)
- NSMAF (neutral sphingomyelinase activation associated factor)
- PDPN (podoplanin)
- PHLDA3 (pleckstrin homology like domain family A member 3)
- PIF1 (PIF1 5'-to-3' DNA helicase)
- PIM2 (Pim-2 proto-oncogene, serine/threonine kinase)
- PRDM1 (PR/SET domain 1)
- PYY2 (peptide YY 2 (pseudogene))
- RAB15 (RAB15, member RAS oncogene family)
- RESF1 (retroelement silencing factor 1)
- SALL4 (spalt like transcription factor 4)
- SCGB3A2 (secretoglobin family 3A member 2)
- SHD (Src homology 2 domain containing transforming protein D)
- SLC25A16 (solute carrier family 25 member 16)
- SLC25A29 (solute carrier family 25 member 29)
- SLC43A1 (solute carrier family 43 member 1)
- SLC66A3 (solute carrier family 66 member 3)
- SLC7A3 (solute carrier family 7 member 3)
- SOX15 (SRY-box transcription factor 15)
- SOX17 (SRY-box transcription factor 17)
- ST6GAL1 (ST6 beta-galactoside alpha-2,6-sialyltransferase 1)
- SUSD2 (sushi domain containing 2)
- TCL1A (TCL1 family AKT coactivator A)
- TCL1B (TCL1 family AKT coactivator B)
- TEAD4 (TEA domain transcription factor 4)
- TENT5B (terminal nucleotidyltransferase 5B)
- TFAP2C (transcription factor AP-2 gamma)
- TFCP2L1 (transcription factor CP2 like 1)
- TMEM51 (transmembrane protein 51)
- TNFRSF12A (TNF receptor superfamily member 12A)
- UPP1 (uridine phosphorylase 1)
- WDHD1 (WD repeat and HMG-box DNA binding protein 1)
